GO term: positive regulation of cell-substrate adhesion
Species: Pseudomonas aeruginosa PAO1
Database: Gene Ontology annotations
Description: Any process that increases the frequency, rate or extent of cell-substrate adhesion. Cell-substrate adhesion is the attachment of a cell to the underlying substrate via adhesion molecules.
Identifier: GO:0010811
Parent terms: is a regulation of cell-substrate adhesion; is a positive regulation of cell adhesion
Regulates: positively regulates cell-substrate adhesion
Child terms with annotated genes: positive regulation of cell adhesion involved in single-species biofilm formation (1)
Aspect: biological process
Evidence codes: IMP mutant phenotype

Genes annotated directly (1):
- fleQ (transcriptional regulator FleQ): involved in, IMP PMID:9287015

Further genes annotated to more specific terms (1):
algU
